Galnt10
Mus musculus, miEAA, miRTarBase mature

microRNAs (3):
mmu-miR-743b-3p mmu-miR-26a-5p mmu-miR-743a-3p
